Phenotype: budding: abnormal
Species: Nakaseomyces glabratus CBS 138
Database: Candida Genome Database phenotype annotations
Description: The formation of a bud, which develops into a daughter cell during asexual reproduction.

Genes whose perturbation gives this phenotype (1):
- BEM2 (GTPase-activating protein BEM2): null, haploid, classical genetics, defects in bud emergence, bud size and morphology PMID:21832071
